Organism: Homo sapiens
Source: KEA3, PhosphoSitePlus 2021 library
Content: substrates from PhosphoSitePlus

Substrates (11):
- XRCC1 (X-ray repair cross complementing 1)
- TP73 (tumor protein p73)
- NKX3-1 (NK3 homeobox 1)
- TYMS (thymidylate synthetase)
- CTNNB1 (catenin beta 1)
- HSF1 (heat shock transcription factor 1)
- SRPK1 (SRSF protein kinase 1)
- CDC37 (cell division cycle 37, HSP90 cochaperone)
- SMC3 (structural maintenance of chromosomes 3)
- CCNH (cyclin H)
- CSNK2B (casein kinase 2 beta)

Kinase: CSNK2A2 (casein kinase 2 alpha 2)
